Organism: Mus musculus
Source: CellMarker 2.0
Tissue: Soft palate
Condition: normal

Marker genes (3):
- Prrx1 (paired related homeobox 1): experiment (PMID 33482080)
- Six2 (sine oculis-related homeobox 2): experiment (PMID 33482080)
- Tfap2b (transcription factor AP-2 beta): experiment (PMID 33482080)

Cell type: Early cranial neural crest cell, Soft palate
Cell Ontology: CL:0000008
Papers: Runx2-Twist1 interaction coordinates cranial neural crest guidance of soft palate myogenesis. eLife 2021 (PMID 33482080)
